Compounds and their targets, Probes & Drugs
Organism: Homo sapiens
Each line gives the genes, then the name.

AMPC (biochemical pActivity 4.95); RORC (biochemical pActivity 4.7) -> PD243667
AMPC (biochemical pActivity 4.95); RORC (biochemical pActivity 4.9) -> WAY-341033
AMPC (biochemical pActivity 4.95); TGR (biochemical pActivity 4.3) -> beta- Belladonnine dichloroethylate
AMPC (biochemical pActivity 5.0) -> WAY-117476
AMPC (biochemical pActivity 5.0) -> WAY-312497
AMPC (biochemical pActivity 5.0) -> PD229373
AMPC (biochemical pActivity 5.0); ALDH1A1 (biochemical pActivity 4.42) -> PD044966
AMPC (biochemical pActivity 5.0); ALDH1A1 (biochemical pActivity 5.15); NOTUM (cellular pActivity 5.77) -> OSM-S-12
AMPC (biochemical pActivity 5.0); CTRC (biochemical pActivity 4.05); MPL (cellular pActivity 7.16) -> T611
AMPC (biochemical pActivity 5.0); FTL (biochemical pActivity 4.55); CYP2C19 (biochemical pActivity 4.75) -> PD232066
AMPC (biochemical pActivity 5.0); KMT2A (biochemical pActivity 5.65) -> WAY-349730
AMPC (biochemical pActivity 5.0); LMNA (biochemical pActivity 4.45); TSHR (biochemical pActivity 4.9) -> GI-556795
AMPC (biochemical pActivity 5.0); MAPT (biochemical pActivity 5.05) -> Entomin
AMPC (biochemical pActivity 5.0); RORC (biochemical pActivity 4.7); TGR (biochemical pActivity 4.4) -> NSC 80538
AMPC (biochemical pActivity 5.0); TACR1 (cellular pActivity 7.65) -> L-733,060 hydrochloride
AMPC (biochemical pActivity 5.0); TSHR (biochemical pActivity 4.5) -> PD230902
AMPC (biochemical pActivity 5.05) -> L(-)-SORBOSE
AMPC (biochemical pActivity 5.05) -> Ungerine nitrate
AMPC (biochemical pActivity 5.05) -> WAY-613367
AMPC (biochemical pActivity 5.05) -> WAY-314837
AMPC (biochemical pActivity 5.05) -> WAY-628405
AMPC (biochemical pActivity 5.05) -> PD232633
AMPC (biochemical pActivity 5.05) -> PD233474
AMPC (biochemical pActivity 5.05) -> PD234053
AMPC (biochemical pActivity 5.05); ALDH1A1 (biochemical pActivity 4.4) -> WAY-387108
AMPC (biochemical pActivity 5.05); HIF1A (biochemical pActivity 6.3); TSHR (biochemical pActivity 4.8) -> ETIFENIN
AMPC (biochemical pActivity 5.05); HTT (biochemical pActivity 6.1) -> PD226404
AMPC (biochemical pActivity 5.05); PAX8 (cellular pActivity 5.73) -> Lycorine hydrochloride
AMPC (biochemical pActivity 5.1) -> WAY-646092
AMPC (biochemical pActivity 5.1) -> WAY-274003
AMPC (biochemical pActivity 5.1) -> WAY-278573
AMPC (biochemical pActivity 5.1) -> PD229956
AMPC (biochemical pActivity 5.1); CTRC (biochemical pActivity 4.82) -> PD095808
AMPC (biochemical pActivity 5.1); CYP2D6 (inhibitor) -> CINCHONIDINE
AMPC (biochemical pActivity 5.1); GAA (biochemical pActivity 4.4) -> SD-219292
AMPC (biochemical pActivity 5.1); LMNA (biochemical pActivity 4.9) -> PD227803
AMPC (biochemical pActivity 5.1); MAPT (biochemical pActivity 5.4) -> WAY-331628
AMPC (biochemical pActivity 5.1); POLB (biochemical pActivity 4.05); TAAR1 (cellular pActivity 5.63) -> PD229279
AMPC (biochemical pActivity 5.15) -> FOSENAZIDE
AMPC (biochemical pActivity 5.15) -> PD229379
